Organism: Mus musculus
Source: MSigDB 2026.2.Mm, GO molecular function

Members (13):
- Mboat7 (membrane bound O-acyltransferase domain containing 7)
- Prdx6 (peroxiredoxin 6)
- Lpcat3 (lysophosphatidylcholine acyltransferase 3)
- Lpcat1 (lysophosphatidylcholine acyltransferase 1)
- Lpcat4 (lysophosphatidylcholine acyltransferase 4)
- Agpat3 (1-acylglycerol-3-phosphate O-acyltransferase 3)
- Mboat1 (membrane bound O-acyltransferase domain containing 1)
- Tafazzin (tafazzin, phospholipid-lysophospholipid transacylase)
- Prdx6b (peroxiredoxin 6B)
- Mboat2 (membrane bound O-acyltransferase domain containing 2)
- Lpcat2b (lysophosphatidylcholine acyltransferase 2B)
- Agpat5 (1-acylglycerol-3-phosphate O-acyltransferase 5)
- Lpcat2 (lysophosphatidylcholine acyltransferase 2)

Set: GOMF_1_ACYLGLYCEROPHOSPHOCHOLINE_O_ACYLTRANSFERASE_ACTIVITY
1-acylglycerophosphocholine O-acyltransferase activity
Exact source: GO:0047184
